Organism: Homo sapiens
Source: Enrichr library BioPlex 2017
Set type: proteins that physically interact with the named protein or belong to its complex
Resource: http://bioplex.hms.harvard.edu/

Genes (27):
- ABCB8 (ATP binding cassette subfamily B member 8)
- ARL2 (ARF like GTPase 2)
- ATP7A (ATPase copper transporting alpha)
- ATR (ATR checkpoint kinase)
- DAGLB (diacylglycerol lipase beta)
- DEGS1 (delta 4-desaturase, sphingolipid 1)
- DSTYK (dual serine/threonine and tyrosine protein kinase)
- EIF1AX (eukaryotic translation initiation factor 1A X-linked)
- FAM171A2 (family with sequence similarity 171 member A2)
- GRK6 (G protein-coupled receptor kinase 6)
- LRBA (LPS responsive beige-like anchor protein)
- MIGA1 (mitoguardin 1)
- MMS22L (MMS22 like, DNA repair protein)
- MYADM (myeloid associated differentiation marker)
- OMA1 (OMA1 zinc metallopeptidase)
- PIGG (phosphatidylinositol glycan anchor biosynthesis class G (EMM blood group))
- PODXL (podocalyxin like)
- RAET1E (retinoic acid early transcript 1E)
- RYK (receptor like tyrosine kinase)
- SEC14L1 (SEC14 like lipid binding 1)
- SLC31A1 (solute carrier family 31 member 1)
- SNX17 (sorting nexin 17)
- TBCD (tubulin folding cofactor D)
- TNPO2 (transportin 2)
- TOMM40 (translocase of outer mitochondrial membrane 40)
- XPO5 (exportin 5)
- XPO6 (exportin 6)

Gene set: DKFZp686O24166
